Transcription factor: SOHLH2 (spermatogenesis and oogenesis specific basic helix-loop-helix 2)
Species: Homo sapiens
Database: ChEA3 tissue library, upper GI
Content: genes co-expressed with the factor in samples of this tissue

Co-expressed genes (300):
NTN5, CTD-2533K21.1, RP11-47G4.1, FAM86GP, LAMTOR5P1, RP4-728D4.3, RP3-522D1.2, RP3-403A15.1, RPS7P15, RPL23AP55, GPR143, UVSSA, SNRPCP13, NOP56P2, RPL21P133, ARGFX, WDR55, CDK14, RP11-29H23.5, RHD, RADX, ST7, COL26A1, POLN, ADRB3,
TENT2, ZNF962P, CH17-248H7.3, ABCB7, TARS3, CH17-164J11.1, SNAPC1, ZNF248, RBM28, FBXO3, AQP11, AMER3, ZDHHC17, NDUFA9P1, LIMS2, RP11-271C24.3, CTD-2547L16.3, CLMP, KLHL27, TOGARAM1, RP11-701I24.1, IMPDH1P10, HOXB4, INHCAP, SOX7,
ZC3H11A, RAB15, UBIAD1, RP11-114G11.3, DDX42, EIF1AXP1, CTD-2021A8.3, ADAMTS19, SS18L1, MED10, KCNN3, KSR1, HECW2, DUXAP7, SNCAIP, C22orf39, VCPIP1, RP11-532L16.1, LRRC3B, NXPH4, AC009237.8, AC010240.2, CLCN7, NPHP3, FIP1L1,
GPR37, U2AF1L4, C6orf120, GMEB2, AC000095.12, PREX2, AC138517.6, PLA2G15, POR, RPS20P35, SETD1B, EOLA1, TAF11, POFUT2, CD248, NEU3, COX15, C5orf63, SERBP1P1, AC013399.3, LPAR4, TRIM5, FBXL20, SLC71A1, UBE2G2,
RPL17P50, LRRC17, MRPL22, NPM1P39, UBA52P3, AC005752.10, WDR25, SHROOM2, ZNF232, WDR20, NPM3, ZNF439, GLYR1, BCO2, GOLGA8J, TMEM39A, RP11-34P1.1, NPM1P33, RNF115, AL590762.6, GALNT1, RP11-820K3.2, ATP8B3, LANCL2, TTC39A,
RP11-841C19.1, RPL21P119, BEST1, FNBP1P1, NPM1P36, PGS1, CYP27C1, VAMP7, SRPK2, NBR2, LIG4, SEPTIN11, LRRC10, BCLAF3, ATF6, SLC52A2, RP11-1070A24.1, F2RL1, STK33P1, PPWD1, PPP3CB, AC004980.9, AC092569.2, ANKRD16, GPRASP3P1,
RP11-21G15.1, CACNG8, CLASP1, RAX2, EEF1E1, BAG6, ZMYM4, DDX53, MTCO3P21, CTC-512J12.7, ADAMTSL2, SNRPCP3, RPS11P6, CHRNB3, CBR4, MALT1, ZNF667, CCDC27, DLC1, MYO1G, RNMT, NAAA, AXL, RPL7AP60, SNX2,
ATF7, LUC7L3, HSPA12B, SKA1, DNAJB4, POLR1C, ZNF497, ELK3, DDX51, MICALL2, MTRF1L, S1PR3, TIAL1, HSPB9, BAHCC1, IGHVII-20-3, ZC3H12D, CRYZ, CARD19, PFN1P2, FO538757.1, AC073072.7, SCML2, UBE2O, STX17,
SNRPA1, SENP6, RPL7P7, AD000671.6, SLC15A2, SGSH, ABCB5, KCNIP4, BSND, PCDHGA3, SEC31A, SNX27, RP11-359H18.2, RP11-115N12.1, UBE2Q2, RP11-1396O13.1, RP11-713C19.2, STEEP1, ARHGAP33, DDRGK1, RASA2, RIN1, TSHZ3, HOXA7, FN3K,
CEP72, SYP, U2SURP, RP4-635E18.9, RPL5P31, ZNF236, CTC-308K20.4, MRM3, ACVR1, MED14, RP11-640N20.6, GAPDHP74, ACMSD, MEIS3, RPL7P37, ZNF592, ALDH5A1, USP29, FAM151B, PANK2, MRPL13, NRL, POLR3GL, RP11-231C18.3, ZNF552,
MCEE, RPL23AP48, ZNF511, ZNF783, YJEFN3, THEMIS, TOR3A, RBSN, ZNF10, RPS11P7, PKN2, CH17-13I23.3, RSF1, SLC25A23, EXD1, ARHGAP42, ZCCHC4, SMN1, RP11-163E9.1, AC092933.3, RPL27, TBC1D29P, ARSF, COQ3, TMPRSS7,
RP1-191J18.65, CRHR2, HTR1D, PARD3, TMEM106A, CENPH, ZNF181, RPL34P26, BTBD17, CT55, TAOK3, ROR2, GPLD1, IDH3B, THUMPD1, RBM26, DACT3, CEP120, RPL37AP1, NDUFB1, CD46, CTD-2207L17.1, NFYA, WDR17, TBC1D19
